Relations of Saccharomyces cerevisiae RCL1 in curated interaction databases, through Pathway Commons

RCL1 interacts with BMS1 (IntAct/BioGRID) [PMID 11565748, 12150911, 14759368, 16307926, 16376378, 16429126 and 3 more]; CCR4 (BioGRID) [PMID 29158339]; EMG1 (IntAct) [PMID 16429126]; ESF1 (IntAct) [PMID 16429126]; FAF1 (IntAct/BioGRID) [PMID 16762320]; GAR1 (BioGRID) [PMID 10790377]; GBP2 (IntAct) [PMID 16429126]; IMD2 (IntAct) [PMID 16429126]; IMD3 (IntAct) [PMID 16429126]; IMP3 (IntAct) [PMID 16429126]; IMP4 (IntAct) [PMID 16429126]; KRI1 (IntAct) [PMID 16429126]; KRR1 (IntAct) [PMID 16429126]; LTV1 (IntAct) [PMID 16429126]; NOB1 (IntAct) [PMID 16429126]; NOC4 (IntAct/BioGRID) [PMID 16429126, 22431976, 29361028]; NOP14 (IntAct/BioGRID) [PMID 12150911, 16429126]; NOP56 (IntAct) [PMID 16429126]; NOP58 (IntAct/BioGRID) [PMID 16429126, 21558325]; PNO1 (IntAct) [PMID 16429126]; PWP2 (IntAct/BioGRID) [PMID 12150911, 16429126]; RGP1 (IntAct) [PMID 16429126]; RIC1 (IntAct) [PMID 16429126]; RPF2 (IntAct) [PMID 23788678]; RPL36A (IntAct) [PMID 16429126].
RCL1 interacts with RPS13 (IntAct) [PMID 16429126]; RPS17A (IntAct) [PMID 16429126]; RPS17B (IntAct) [PMID 16429126]; RPS20 (IntAct) [PMID 16429126]; RPS3 (IntAct) [PMID 16429126]; RPS5 (IntAct) [PMID 16429126]; RRP12 (IntAct) [PMID 16429126]; RRP9 (IntAct/BioGRID) [PMID 12150911, 16429126]; SSA1 (BioGRID) [PMID 26217697]; SSA2 (IntAct) [PMID 16429126]; TSR1 (IntAct) [PMID 16429126]; UTP15 (IntAct) [PMID 16429126]; UTP18 (IntAct) [PMID 16429126]; UTP20 (IntAct/BioGRID) [PMID 12150911, 16429126]; UTP4 (IntAct/BioGRID) [PMID 16429126, 22431976]; UTP6 (IntAct) [PMID 16429126].
RCL1 is in a complex with BMS1 (IntAct) [PMID 14681455].